# primary ciliary dyskinesia 30

Organism: Mus musculus
Source: Alliance of Genome Resources disease annotations
Evidence codes: IEA electronic annotation; TAS traceable author statement

A primary ciliary dyskinesia that is characterized by autosomal recessive inheritance with outer dynein arm defect, recurrent upper and lower airway disease, bronchiectasis, nasal blockages, polyps, otitis media, and variable occurence of laterality defects and has material basis in homozygous mutation in the CCDC151 gene on chromosome 19p13.

Associated genes (1):
- Odad3 (outer dynein arm docking complex subunit 3): implicated, TAS (Odad3<b2b1885Clo>); TAS (Odad3<tm1b(EUCOMM)Hmgu>) PMID:31383820 | implicated via orthology, IEA based on ODAD3 (Hsa)

Identifier: DOID:0110624
Synonyms: CILD30; ODAD3-RELATED CONDITION; primary ciliary dyskinesia 30, with or without situs inversus; primary ciliary dyskinesia 30 without situs inversus
Parent terms: is a primary ciliary dyskinesia
